polar microtubule
Xenopus tropicalis, Gene Ontology annotations

Any of the spindle microtubules that come from each pole and overlap at the spindle midzone. This interdigitating structure consisting of antiparallel microtubules is responsible for pushing the poles of the spindle apart.

Identifier: GO:0005827
Synonyms: pole-to-pole microtubule
Parent terms: is a spindle microtubule; part of spindle pole
Aspect: cellular component
Evidence codes: ISS sequence or structural similarity

Genes annotated directly (2):
- cul3 (cullin 3): located in, ISS
- klhl22 (kelch like family member 22): located in, ISS
